GO term: acute inflammatory response to non-antigenic stimulus
Species: Mus musculus
Database: Gene Ontology annotations
Description: An acute inflammatory response to non-antigenic stimuli such as heat or physical trauma.
Identifier: GO:0002525
Parent terms: is a acute inflammatory response
Aspect: biological process
Evidence codes: ISO sequence orthology

Genes annotated directly (1):
- Casp6 (caspase 6): involved in, ISO
